Organism: Homo sapiens
Source: Enrichr library DSigDB
Set type: genes related to a drug: targets, kinase assay hits, perturbation signatures and literature links
Resource: http://tanlab.ucdenver.edu/DSigDB/DSigDBv1.0/

Genes (19):
- ATAD5 (ATPase family AAA domain containing 5)
- ATXN2 (ataxin 2)
- CHRM1 (cholinergic receptor muscarinic 1)
- CHRM5 (cholinergic receptor muscarinic 5)
- CNTF (ciliary neurotrophic factor)
- EHMT2 (euchromatic histone lysine methyltransferase 2)
- FOS (Fos proto-oncogene, AP-1 transcription factor subunit)
- GDF15 (growth differentiation factor 15)
- HRH2 (histamine receptor H2)
- NR2F2 (nuclear receptor subfamily 2 group F member 2)
- PLA2G4A (phospholipase A2 group IVA)
- PRKACA (protein kinase cAMP-activated catalytic subunit alpha)
- PTGS2 (prostaglandin-endoperoxide synthase 2)
- RARA (retinoic acid receptor alpha)
- ROCK2 (Rho associated coiled-coil containing protein kinase 2)
- STAT1 (signal transducer and activator of transcription 1)
- STAT3 (signal transducer and activator of transcription 3)
- TDP1 (tyrosyl-DNA phosphodiesterase 1)
- TGFB1 (transforming growth factor beta 1)

Gene list: 1-(5-ISOQUINOLINESULFONYL)-2-METHYLPIPERAZINE CTD 00007271
